Organism: Homo sapiens
Source: Enrichr library Rummagene signatures
Set type: gene sets mined from supplementary tables of open-access papers
Resource: https://rummagene.com/

Labelled up (992):
ABCA8, ABTB2, ACO1, ACOT13, ACP2, ACVR1, ACVRL1, ADAM15, ADAM23, ADAMTS3, ADAMTSL3, ADCY3, ADCYAP1, ADH1A, ADH1B, ADH1C, ADORA1, AEBP1, AFF2, AGPAT2, AHNAK, AHNAK2, AHR, AKAP12, AKAP13,
AKR1C1, AKR1C2, AKR1C3, AKR1C4, ALAS2, ALDH1A1, ALDH1A3, ALDH3B1, ALDOA, ALOX5, ALPG, ALPI, ALPL, ALPP, ANG, ANGPT1, ANPEP, ANXA1, ANXA11, ANXA4, ANXA5, ANXA6, ANXA7, AOC3, AP3B1,
APBB2, APOD, APOL1, APOL2, AQP6, AQP9, ARAF, ARAP1, ARHGAP1, ARHGAP29, ARHGEF15, ARHGEF6, ARID5A, ARID5B, ARL1, ARSA, ASL, ASPA, ASS1, ATF5, ATF6, ATP1B3, ATP4A, ATP6V1D, AXL,
B2M, B3GAT2, BCAM, BCAP31, BCL2L2, BDNF, BEAN1, BHLHE40, BLVRB, BMP4, BMX, BORCS8-MEF2B, BTD, C1R, C1S, C2, C2CD2, C6, CA4, CA7, CACNA1A, CALB2, CALCA, CALCR, CAMK1G,
CAPN2, CAPN3, CAPN6, CAPNS1, CASP1, CASP4, CASP5, CAST, CCDC28A, CCDC69, CCDC85B, CCDC86, CCDC9, CCL8, CCN1, CCN2, CCND2, CCND3, CCNH, CCPG1, CCS, CD14, CD163, CD164, CD1D,
CD300A, CD300C, CD302, CD33, CD40, CD53, CD59, CD63, CD68, CD81, CDA, CDC37, CDC42EP1, CDC42EP2, CDH19, CEACAM1, CEACAM5, CEACAM6, CEACAM7, CEBPB, CEBPD, CEMIP, CEP112, CFD, CFH,
CFI, CFLAR, CGA, CHI3L1, CHIT1, CHPF, CHRDL1, CHST3, CIB1, CLEC11A, CLIC1, CNN1, COL10A1, COL14A1, COL8A1, COL9A3, COLGALT2, COMP, CPNE6, CPQ, CPS1, CPZ, CRABP1, CRACDL, CREB3L1,
CREG1, CREM, CRH, CRIM1, CRLF1, CRTAP, CRYAB, CRYBB1, CRYZ, CSF1R, CSF3R, CSH1, CSH2, CSHL1, CSN2, CSPG4, CSRP1, CST3, CTAGE1, CTAGE15, CTAGE4, CTAGE6, CTAGE8, CTAGE9, CTBS,
CTNNAL1, CTRB1, CTRB2, CTSA, CTSD, CTSL, CTSO, CTSV, CX3CL1, CXCL1, CXCL12, CXCL2, CXCL3, CYP1A1, CYP1B1, CYP2C18, CYP2C19, CYP2C9, DAAM2, DAB2, DAP, DDR2, DENND2B, DES, DGKA,
DHH, DHRS3, DHRS7, DNASE1L1, DNASE2, DNMBP, DNPEP, DOCK1, DOCK9, DOK1, DUSP4, DUSP5, DUSP6, DYNLT3, DYRK3, ECD, ECM1, ECM2, EDEM1, EDNRA, EFEMP1, EFEMP2, EFNA2, EFR3A, EGR1,
EGR2, EGR3, EGR4, EMILIN1, EML2, EMP2, ENDOD1, ENG, ENTPD1, EPB41L2, EPHA2, EPHB1, EPS8, ERG, ESRRA, ETS1, ETV1, ETV4, ETV5, ETV6, F13A1, F3, FADS3, FAH, FAM107A,
FAM114A1, FAM13A, FAP, FAS, FBLN2, FCER1G, FCGR1A, FCGR1BP, FCGR2A, FCGR2B, FCGR2C, FCGR3A, FCGR3B, FCGRT, FCN1, FCN2, FERMT2, FES, FETUB, FEZ1, FGF1, FGF12, FGF2, FGF3, FGFR1,
FGFR2, FGFR3, FGR, FLNC, FLOT1, FLT1, FLT4, FMO3, FMO4, FMOD, FOLR1, FOLR2, FOLR3, FOSL2, FRMD4B, FRMPD1, FST, FSTL3, FUT4, FXYD1, FXYD2, FZD2, FZD6, FZD7, G0S2,
GABBR2, GABRA2, GABRE, GADD45B, GALNS, GALNT10, GAS2L1, GAS7, GATA1, GBE1, GBP1, GBP2, GBP3, GCAT, GDF15, GEM, GGT5, GH1, GH2, GJA5, GLB1, GLI1, GLRX, GMDS, GNAI2,
GNG11, GNG12, GNG7, GORASP1, GPR68, GPRC5A, GPSM3, GPX1, GPX2, GPX3, GRN, GSN, GSTA1, GSTA2, GSTA3, GSTA5, GSTM1, GSTM5, GSTO1, GUCA1B, GUCY1B1, GULP1, GYG1, GYPA, GYPB,
GYPC, GYPE, GZMB, GZMH, H2AC4, H2AC8, H2BC13, HAAO, HAS1, HBB, HBD, HBEGF, HCRTR2, HGF, HIF1A, HIPK3, HMG20B, HMGCL, HNMT, HOXA4, HOXB3, HPCAL1, HPGD, HS3ST1, HSD17B1,
HSD17B8, HSF4, HSPA1A, HTATIP2, HTR2A, HTRA1, ID1, ID3, ID4, IDH3A, IER3, IFI27, IFI27L1, IFI27L2, IFI35, IFITM2, IFITM3, IGF2R, IGFBP4, IGFBP6, IKBKG, IL10RA, IL13RA1, IL13RA2, IL15RA,
IL17RA, IL1B, IL1R1, IL1R2, IL1RAP, IL1RN, IL4R, IMP4, INSIG1, INSL3, IQGAP1, IQGAP2, IRAK3, IRF1, IRF5, ISLR, ITGA3, ITGA5, ITGA6, ITGA7, ITGA9, ITGAM, ITGB1, ITGB3, ITGB4,
ITGB7, ITIH1, ITM2B, ITPKA, ITPKB, ITPR1, ITPR3, JUNB, KANK3, KCND3, KCNMA1, KDELR3, KIF1C, KIFC3, KLF4, KLF5, KLF9, KLHL21, KLK6, KRT1, KRT13, KRT32, KRT6A, KRT6B, KRT6C,
KXD1, LAIR1, LAIR2, LAMA2, LAMB2, LAMB3, LAMP2, LCAT, LDHA, LDLR, LGALS1, LGALS3, LILRA1, LILRA2, LILRA3, LILRA4, LILRA6, LILRB1, LILRB2, LILRB5, LMOD1, LMX1B, LOX, LPIN2, LRP10,
LRRC32, LSAMP, LTBP1, LTBP2, LTBP4, LTBR, LTF, LTK, LUM, LY96, LYL1, LYZL6, MAF, MAFF, MALL, MAMLD1, MAN2A1, MAOB, MAP1A, MAP4, MAP4K2, MAPKAPK2, MAPKAPK3, MARCO, MBD2,
MBNL1, MBOAT7, MEF2B, MEOX2, MERTK, METTL1, MFGE8, MGLL, MGP, MGST2, MIA, MIA2, MICA, MICAL2, MICB, MICOS10-NBL1, MID1, MINAR1, MME, MMP14, MMP2, MNDA, MOXD1, MPZ, MR1,
MRC2, MSX1, MT1X, MT2A, MT3, MTMR11, MUC3A, MUC3B, MUC4, MUC5AC, MVP, MX1, MX2, MXRA8, MYDGF, MYH9, MYL9, MYO1D, MYO1E, MYO5A, NAAA, NAGPA, NBEAL2, NBL1, NCF4,
NDUFA1, NECTIN2, NEFH, NEFL, NEFM, NEU1, NF2, NFIC, NFIX, NGF, NGFR, NKX2-8, NMI, NNMT, NOP16, NOS1, NOS3, NPPB, NPR1, NPTN, NPTX1, NQO1, NQO2, NR1H2, NR2F1,
NR2F2, NR3C1, NR3C2, NR4A1, NR4A2, NR4A3, NRGN, NRXN3, NSMAF, NT5E, NTS, NUCB1, NUCB2, NUPR1, OAZ1, OCEL1, OPLAH, OPRM1, OSBPL1A, OSM, OSMR, OSTF1, P2RY14, P2RY6, P3H4,
P4HA1, P4HA2, PADI2, PAFAH1B2, PAM, PAMR1, PARM1, PARN, PARP3, PARP4, PARVB, PAX4, PBXIP1, PCCB, PDE1A, PDE4B, PDE4C, PDE4D, PDE5A, PDE8B, PDGFA, PDGFB, PDGFRA, PDGFRB, PDGFRL,
PDIA5, PDK3, PDLIM1, PDLIM4, PDPN, PDXK, PEA15, PENK, PFKFB3, PGAM1, PGAM4, PGK1, PHGDH, PHLDA2, PIGB, PIM2, PIR, PKP3, PLA2G2A, PLAAT3, PLAT, PLAUR, PLCD1, PLCE1, PLCG2,
PLEC, PLIN3, PLK3, PLOD1, PLOD3, PLP2, PLPP1, PLPP3, PLS3, PLTP, PNOC, PNPLA6, POLD4, POLR2L, POMC, PON2, PON3, PPARD, PPEF1, PPP1R15A, PPP2R5A, PRDX6, PRELP, PRG2, PRKCG,
PRNP, PROC, PROCR, PROS1, PRSS23, PRTN3, PSG1, PSG3, PSG4, PSG6, PSG7, PSG8, PSG9, PSMB10, PSMB8, PSMB9, PTAFR, PTGES, PTGIR, PTGIS, PTGS1, PTPN13, PTPN18, PTPRE, PTPRG,
PTPRK, PTPRM, PTPRZ1, PVR, PXDC1, PYGL, PYHIN1, PYY, PYY3, QPRT, QSOX1, RAB11FIP5, RAB13, RAB27A, RAB31, RAB32, RAB4B, RAI14, RALB, RAP1A, RAP1GAP, RARB, RARG, RARRES1, RARRES2,
RBP4, RBPMS, RCN1, REG1A, REG1B, RELN, RENBP, RET, RGL1, RGS16, RGS19, RGS2, RGS6, RHBDF1, RHOC, RHOD, RHOG, RIN1, RIT2, RNASE1, RNASE4, RNASE6, RNH1, RPGR, RPL3L,
RPS6KA4, RRAS, RRBP1, RRP12, RUNX1, RUNX2, RXRA, S100A10, S100A11, S100A13, S100A2, S100A4, S100A8, S100A9, S100B, SAMHD1, SBNO2, SCN1B, SCO2, SDC4, SDCBP, SDHD, SEC22B, SEC23A, SECTM1,
SELE, SELENBP1, SELENOW, SEMA3B, SEMA3C, SERPINA1, SERPINA3, SERPINB1, SERPINB2, SERPINB8, SERPINE1, SERPINF1, SERPINF2, SERPING1, SERPINI1, SFRP4, SGK1, SH2B3, SH3BGR, SH3BGRL, SH3GL2, SHC3, SIGLEC6, SIPA1, SIPA1L1,
SLC10A3, SLC12A4, SLC16A3, SLC16A4, SLC17A7, SLC18A3, SLC1A5, SLC35A2, SLC38A6, SLC39A7, SLC46A3, SLC67A1, SLC7A8, SLC9A1, SLCO2A1, SLCO2B1, SLPI, SMAD3, SMARCA2, SMO, SMOX, SNCG, SNUPN, SNX3, SOD3,
SOX10, SOX13, SP100, SP110, SPART, SPINK1, SPON1, SPOUT1, SPP1, SPR, SPRED2, SPRY1, SPRY2, SQSTM1, SRGN, SRPRA, SRPX, SRPX2, SST, ST3GAL4, ST6GAL1, ST6GALNAC2, STAB1, STARD13, STARD5,
STARD8, STAT6, STBD1, STC1, STEAP1, STEAP1B, STOM, STON1, STON1-GTF2A1L, STX3, STX4, STXBP3, SUSD6, SVEP1, SVIL, SYK, SYNPO, SYPL1, TACC1, TAF10, TAL1, TAP1, TBC1D22A, TBX10, TBX6,
TBXA2R, TBXAS1, TCF15, TCN2, TEAD3, TFE3, TFPI, TFPI2, TGFB1, TGFB1I1, TGFB3, TGFBR2, TGIF1, TGM2, THBD, THBS1, THBS2, THEMIS2, THY1, TIMP1, TIMP4, TK2, TKT, TLN1, TLR2,
TM4SF1, TMED10, TMED9, TMEM109, TMEM158, TMEM47, TNFRSF10A, TNFRSF10B, TNFRSF10C, TNFRSF10D, TNFRSF14, TNFRSF1A, TNFRSF21, TNIP1, TNS2, TOMM34, TOR1AIP1, TP53I11, TPBG, TPP1, TPST2, TRADD, TRAF1, TRAF3IP2, TRAM2,
TRIM21, TRIM38, TRIP10, TRIP6, TSLIG3A, TSPAN8, TSPYL2, TTC1, TUBA4A, TWF2, TYR, TYROBP, UBA7, UPP1, USP2, UST, VAMP3, VAMP5, VASP, VCL, VDAC1, VDR, VEGFC, VGF, VIM,
VIP, VSIG4, VTI1B, WARS1, WASF3, WDR1, WNT10B, WNT6, WWTR1, XYLT1, YBX3, ZBTB25, ZBTB7A, ZCCHC24, ZFP36L1, ZPR1, ZYX

Gene list: PMC3766266-1476-4598-12-70-S2.xlsx-Wang 14 up-Gene ID
Study: PMC3766266
